Gene set: Intramuscular Myxoma
Species: Homo sapiens
Database: Harmonizome dataset DisGeNET Gene-Disease Associations
Link: https://www.disgenet.org/browser/0/1/0/C1334260
Set type: disease
Association: gene-disease associations curated from genetic association studies
Measurement: genetic association by data aggregation from genome-wide association and other genetic association studies

Genes (9):
CD34, DCN, DDIT3, EWSR1, FOLH1, FUS, GNAS, KRAS, TP53
